varenicline
Rattus norvegicus, DrugCentral

Targets (6):
- Chrna3 (cholinergic receptor nicotinic alpha 3 subunit): pKi 8.72; ion channel
- Chrnb2 (cholinergic receptor nicotinic beta 2 subunit): pKi 9.66; ion channel
- Chrnb4 (cholinergic receptor nicotinic beta 4 subunit): pKi 7.07; ion channel
- Chrna2 (cholinergic receptor nicotinic alpha 2 subunit): pKi 9.66; ion channel
- Chrna7 (cholinergic receptor nicotinic alpha 7 subunit): pKi 7.49; ion channel
- Chrna4 (cholinergic receptor nicotinic alpha 4 subunit): pKi 10.3; ion channel
